Organism: Homo sapiens
Source: Harmonizome dataset GO Biological Process Annotations 2023
Set type: biological process
Association: gene-biological process associations from curated gene annotations
Measurement: association by literature curation

Genes (36):
- ABL1 (ABL proto-oncogene 1, non-receptor tyrosine kinase)
- APOE (apolipoprotein E)
- CDKL3 (cyclin dependent kinase like 3)
- CDKL5 (cyclin dependent kinase like 5)
- CTTN (cortactin)
- DIP2B (DIP2 acetate--CoA ligase B (putative))
- DNM2 (dynamin 2)
- GOLGA4 (golgin A4)
- GSK3B (glycogen synthase kinase 3 beta)
- ISLR2 (immunoglobulin superfamily containing leucine rich repeat 2)
- KIAA0319 (KIAA0319)
- L1CAM (L1 cell adhesion molecule)
- LIMK1 (LIM domain kinase 1)
- MACF1 (microtubule actin crosslinking factor 1)
- MAG (myelin associated glycoprotein)
- MAP2 (microtubule associated protein 2)
- MAP3K13 (mitogen-activated protein kinase kinase kinase 13)
- MAPT (microtubule associated protein tau)
- MT3 (metallothionein 3)
- NRCAM (neuronal cell adhesion molecule)
- NTN1 (netrin 1)
- OLFM1 (olfactomedin 1)
- POU4F2 (POU class 4 homeobox 2)
- PTPRS (protein tyrosine phosphatase receptor type S)
- RNF6 (ring finger protein 6)
- RTN4 (reticulon 4)
- RTN4R (reticulon 4 receptor)
- RUFY3 (RUN and FYVE domain containing 3)
- SEMA3A (semaphorin 3A)
- SEMA3G (semaphorin 3G)
- SEMA7A (semaphorin 7A (JohnMiltonHagen blood group))
- SHTN1 (shootin 1)
- SIN3A (SIN3 transcription regulator family member A)
- TRIM46 (tripartite motif containing 46)
- TWF2 (twinfilin actin binding protein 2)
- ZFYVE27 (zinc finger FYVE-type containing 27)

Set: regulation of axon extension
Any process that modulates the rate, direction or extent of axon extension. (Gene Ontology, GO_0030516)
Link: http://amigo.geneontology.org/amigo/term/GO_0030516
